Organism: Homo sapiens
Source: MSigDB 2026.2.Hs, WikiPathways

Members (36):
MYL11, ACTA1, MYH2, MYH3, ACTG1, TNNT3, MYH6, MYL1, ACTG2, TPM4, MYL3, TPM1, RYR1, MYH11, MYH7, MYH1, TNNT2, TNNC1, ACTB, MYL6, TNNI3, TNNT1, RYR2, ACTA2, TNNI2,
MYH13, MYL2, ACTC1, MYH4, MYL9, RYR3, TNNC2, TPM2, TPM3, TNNI1, MYH8

Gene list: WP_CAFFEINE_IN_MYOCYTES
Caffeine in myocytes
Exact source: WP5603
